Organism: Mus musculus
Source: Rat Genome Database disease ontology annotations
Further genes annotated only to more specific terms: 3073
Evidence codes: IDA direct assay; IGI genetic interaction; IMP mutant phenotype; ISO sequence orthology

Genes annotated directly (56):
- Akt1 (Akt serine/threonine kinase 1): ISO from ClinVar PMID:17611497
- Apc (APC, WNT signaling pathway regulator): ISO from ClinVar PMID:10051640; ISO from ClinVar PMID:10077047; ISO from ClinVar PMID:33352971
- Atm (ataxia telangiectasia mutated): ISO from ClinVar PMID:10023947; ISO from ClinVar PMID:10817650
- Axin2 (axin 2): ISO PMID:11809809; ISO from ClinVar PMID:21472303
- Bard1 (BRCA1 associated RING domain 1): ISO from ClinVar PMID:25741868
- Bmpr1a (bone morphogenetic protein receptor, type 1A): ISO from ClinVar PMID:12417513; ISO from ClinVar PMID:25741868
- Braf (B-Raf proto-oncogene, serine/threonine kinase): ISO from ClinVar | treatment, ISO PMID:22319199
- Brca2 (breast cancer 2, early onset): ISO from ClinVar PMID:25741868
- Bub1b (BUB1B, mitotic checkpoint serine/threonine kinase): ISO from ClinVar PMID:25741868
- Calr (calreticulin): treatment, ISO PMID:9858521
- Crkl (Crk like proto-oncogene, adaptor protein): ISO PMID:16391854
- Cxcl10 (C-X-C motif chemokine ligand 10): treatment, IDA PMID:30381616
- Cxcl5 (C-X-C motif chemokine ligand 5): disease progression, ISO PMID:18413816
- Efnb2 (ephrin B2): ameliorates, ISO PMID:15083195
- Fance (Fanconi anemia, complementation group E): ISO from ClinVar PMID:25058500
- Fgfr3 (fibroblast growth factor receptor 3): ISO from ClinVar PMID:10053006
- Flcn (folliculin): ISO from ClinVar PMID:12843323; ISO from ClinVar PMID:25741868
- Flt1 (FMS-like tyrosine kinase 1): ISO from ClinVar PMID:25741868
- Flt3l (FMS-like tyrosine kinase 3 ligand): treatment, ISO PMID:10842197
- Flt4 (FMS-like tyrosine kinase 4): ISO from ClinVar PMID:25741868
- Foxa1 (forkhead box A1): disease progression, ISO PMID:33296605
- Fut1 (fucosyltransferase 1): susceptibility, ISO PMID:9935164
- Fut2 (fucosyltransferase 2): treatment, ISO PMID:7525057
- H2-Aa (histocompatibility 2, class II antigen A, alpha): susceptibility, ISO PMID:11972882
- Hpgd (hydroxyprostaglandin dehydrogenase 15 (NAD)): ISO PMID:19494278
- Igf2r (insulin-like growth factor 2 receptor): ISO PMID:29940770
- Kdr (kinase insert domain protein receptor): ISO from ClinVar | treatment, IMP PMID:12415261
- Kmt2d (lysine (K)-specific methyltransferase 2D): ISO PMID:20433758
- Mlh1 (mutL homolog 1): ISO from ClinVar PMID:10082584; ISO from ClinVar PMID:12067992; ISO from ClinVar PMID:9611074
- Msh2 (mutS homolog 2): ISO from ClinVar PMID:10023327; ISO from ClinVar PMID:10523644; ISO from ClinVar PMID:29345684; 1 more
- Msh6 (mutS homolog 6): ISO from ClinVar PMID:10413423; ISO from ClinVar PMID:10537275
- Mutyh (mutY DNA glycosylase): ISO from ClinVar PMID:11295288; ISO from ClinVar PMID:12606733; ISO from ClinVar PMID:33343895; 2 more
- Myd88 (myeloid differentiation primary response gene 88): treatment, IMP PMID:20823152
- Palb2 (partner and localizer of BRCA2): ISO from ClinVar PMID:18053174
- Pdgfra (platelet derived growth factor receptor, alpha polypeptide): ISO from ClinVar PMID:24033266
- Pik3ca (phosphatidylinositol-4,5-bisphosphate 3-kinase catalytic subunit alpha): ISO from ClinVar PMID:15016963; ISO from ClinVar PMID:17376864
- Pms2 (PMS1 homolog2, mismatch repair system component): ISO from ClinVar PMID:10037723
- Pold1 (polymerase (DNA directed), delta 1, catalytic subunit): ISO from ClinVar PMID:25741868
- Pole (polymerase (DNA directed), epsilon): ISO from ClinVar PMID:15766587; ISO from ClinVar PMID:16199547
- Pparg (peroxisome proliferator activated receptor gamma): ISO from ClinVar PMID:25741868
- Prf1 (perforin 1 (pore forming protein)): ISO PMID:22420317
- Pten (phosphatase and tensin homolog): ISO from ClinVar PMID:25741868
- Rev3l (REV3 like, DNA directed polymerase zeta catalytic subunit): ISO from ClinVar PMID:25058500
- Slco1b2 (solute carrier organic anion transporter family, member 1b2): ISO PMID:19074900
- Src (src proto-oncogene, non-receptor tyrosine kinase): ISO PMID:2436227
- Stk11 (serine/threonine kinase 11): ISO from ClinVar PMID:28492532
- Tgfb1 (transforming growth factor, beta 1): disease progression, ISO PMID:11166150
- Tgfb2 (transforming growth factor, beta 2): IGI PMID:10416598 | disease progression, ISO PMID:11166150
- Tlr3 (toll-like receptor 3): ISO PMID:23467704
- Tnfrsf17 (tumor necrosis factor receptor superfamily, member 17): ISO PMID:11104810
- Tnfrsf1a (tumor necrosis factor receptor superfamily, member 1a): ISO PMID:1655258
- Tnfrsf1b (tumor necrosis factor receptor superfamily, member 1b): ISO PMID:1655258
- Trp53 (transformation related protein 53): ISO from ClinVar PMID:10411893
- Tyms (thymidylate synthase): ISO PMID:17848948
- Uba52 (ubiquitin A-52 residue ribosomal protein fusion product 1): ISO PMID:8541345
- Vegfa (vascular endothelial growth factor A): treatment, ISO PMID:18657413

Genes annotated directly: ISO from ClinVar (8):
- Bcl10 (B cell leukemia/lymphoma 10)
- Brca1 (breast cancer 1, early onset)
- Cdh1 (cadherin 1)
- Epcam (epithelial cell adhesion molecule)
- Ptpn12 (protein tyrosine phosphatase, non-receptor type 12)
- Ptprj (protein tyrosine phosphatase receptor type J)
- Rad54b (RAD54 homolog B (S. cerevisiae))
- Smad4 (SMAD family member 4)

Disease: colon carcinoma
A colon cancer that has material basis in abnormally proliferating cells derives from epithelial cells.
Identifier: DOID:1520
Synonyms: carcinoma of colon; colonic carcinoma
Parent terms: is a colon cancer; is a carcinoma
Child terms with annotated genes: colon adenocarcinoma (3096)
